GO term: vesicle budding from membrane
Species: Canis lupus familiaris
Database: Gene Ontology annotations
Description: The evagination of a membrane, resulting in formation of a vesicle.
Identifier: GO:0006900
Synonyms: membrane evagination; vesicle biosynthesis; vesicle formation
Parent terms: is a vesicle organization; is a membrane organization; part of vesicle-mediated transport
Child terms with annotated genes: vesicle coat assembly (14); COPI-coated vesicle budding (6); Golgi vesicle budding (8); synaptic vesicle budding (8); intralumenal vesicle formation (1); COPII-coated vesicle budding (22)
Aspect: biological process
Evidence codes: IBA biological aspect of ancestor; IEA electronic annotation

Genes annotated directly: involved in, IEA (4):
AP2M1, CERS2, PICALM, VPS4A

Genes annotated directly: involved in, IBA; IEA (6):
- CHMP4A (charged multivesicular body protein 4A)
- CHMP4B (charged multivesicular body protein 4B)
- CHMP4C (charged multivesicular body protein 4C)
- CHMP5 (charged multivesicular body protein 5)
- CHMP7 (charged multivesicular body protein 7)
- SNAP91 (synaptosome associated protein 91)

Further genes annotated to more specific terms (38):
SEC13 LOC474642 PREB MX2 TFG SEC24D SAR1B PEF1 SURF4 A0A8I3MNU4 MAPK15 SEC23A SEC24B SEC24C TMED10 GOLPH3L RILP SEC23B ARFGAP3 SAR1A AP3D1 RAB1A DNM1 MX1 SEC16A
VAPB SEC31B SEC31A ARFGAP2 SEC24A GBF1 TMED9 MIA3 GOLPH3 LRRK2 QTRT1 TBC1D20 DNM3
